Organism: Rattus norvegicus
Source: Rat Genome Database disease ontology annotations
Evidence codes: ISO sequence orthology; ISS sequence or structural similarity

Genes annotated directly (9):
- Cripto (cripto, EGF-CFC family member): ISO from CTD PMID:11062482
- Gdf1 (growth differentiation factor 1): ISO from CTD; ISO from ClinVar PMID:17924340
- Acvr2b (activin A receptor type 2B): ISO from CTD PMID:9916847; ISS from MouseDO
- Lurap1l (leucine rich adaptor protein 1-like): ISO from ClinVar PMID:32641753
- Dnah5 (dynein, axonemal, heavy chain 5): ISO from ClinVar PMID:11788826; ISS from MouseDO
- Mmp21 (matrix metallopeptidase 21): ISO from ClinVar PMID:24033266; ISO from CTD PMID:26437028; ISS from MouseDO
- Dnaaf1 (dynein, axonemal, assembly factor 1): ISO from ClinVar PMID:16199547
- Cfc1 (cryptic, EGF-CFC family member 1): ISO PMID:10574770; ISO PMID:11062482; ISO PMID:25423076; 1 more
- Nodal (nodal growth differentiation factor): ISO from ClinVar PMID:19064609

Genes annotated directly: ISS from MouseDO (25):
- Ift74 (intraflagellar transport 74)
- Dnai1 (dynein, axonemal, intermediate chain 1)
- Zic3 (Zic family zinc finger 3)
- Cc2d2a (coiled-coil and C2 domain containing 2A)
- Tbc1d32 (TBC1 domain family, member 32)
- Ccdc39 (coiled-coil domain 39 molecular ruler complex subunit)
- Odad2 (outer dynein arm docking complex subunit 2)
- Tmem67 (transmembrane protein 67)
- Dnaaf3 (dynein, axonemal, assembly factor 3)
- Cplane2 (ciliogenesis and planar polarity effector complex subunit 2)
- Pcsk5 (proprotein convertase subtilisin/kexin type 5)
- Drc1 (dynein regulatory complex subunit 1)
- Foxh1 (forkhead box H1)
- Dema1 (DPM1 ER membrane anchor 1)
- Psme4 (proteasome activator subunit 4)
- Anks6 (ankyrin repeat and sterile alpha motif domain containing 6)
- Ciroz (ciliated left-right organizer protein containing ZP-N domains)
- Megf8 (multiple EGF-like-domains 8)
- Rfx3 (regulatory factor X3)
- Ap1b1 (adaptor related protein complex 1 subunit beta 1)
- Bicc1 (BicC family RNA binding protein 1)
- Slit2 (slit guidance ligand 2)
- Dnah11 (dynein, axonemal, heavy chain 11)
- Cep290 (centrosomal protein 290)
- Daw1 (dynein assembly factor with WD repeats 1)

Further genes annotated to more specific terms (20):
- Cfap45 (cilia and flagella associated protein 45)
- Cfap52 (cilia and flagella associated protein 52)
- Cfap53 (cilia and flagella associated protein 53)
- Cfap61 (cilia and flagella associated protein 61)
- Cirop (ciliated left-right organizer metallopeptidase)
- Creld1 (CRELD disulfide isomerase 1)
- Dand5 (DAN domain BMP antagonist family member 5)
- Dnah2 (dynein, axonemal, heavy chain 2)
- Dnah7 (dynein, axonemal, heavy chain 7)
- Flna (filamin A)
- Mns1 (meiosis-specific nuclear structural 1)
- Nme7 (NME/NM23 family member 7)
- Nphp3 (nephrocystin 3)
- Piezo2 (piezo-type mechanosensitive ion channel component 2)
- Pkd1l1 (polycystin 1 like 1, transient receptor potential channel interacting)
- Rab23 (RAB23, member RAS oncogene family)
- Rnf128 (ring finger protein 128)
- Smc6 (structural maintenance of chromosomes 6)
- Taok1 (TAO kinase 1)
- Usp11 (ubiquitin specific peptidase 11)

Disease: visceral heterotaxy
A physical disorder characterized by the abnormal distribution of the major visceral organs within the chest and abdomen.
Identifier: DOID:0050545
Synonyms: asplenia syndrome; asplenia syndromes; asplenia with cardiovascular anomalies; bilateral right-sidedness sequence; heterotaxia; heterotaxia syndrome
Parent terms: is a physical disorder; is a congenital heart disease; is a syndrome; is a splenic disease; is a Multiple Abnormalities
Child terms with annotated genes: visceral heterotaxy 1 (1); visceral heterotaxy 4 (2); right atrial isomerism (4); visceral heterotaxy 5 (18); Visceroatrial Heterotaxy, Autosomal Recessive (9); Partial Atrioventricular Septal Defect, with Heterotaxy Syndrome (1); Left-Right Axis Malformations (1); Laterality Defects, Autosomal Dominant (5)
